Organism: Caenorhabditis elegans
Source: Alliance of Genome Resources disease annotations
Evidence codes: IEA electronic annotation

Associated genes (1):
- gsa-1 (Guanine nucleotide-binding protein G(s) subunit alpha): implicated via orthology, IEA based on GNAS (Hsa), Gnas (Mmu), gnas (Dre)

Disease: pseudohypoparathyroidism type 1A
A pseudohypoparathyroidism that characterized by shortening and widening of long bones located in the hand or located in the foot along with short stature, obesity, rounded face, and lack of responsiveness to parathyroid hormone that has material basis in a mutation resulting in loss of function of the Gs-alpha isoform of the GNAS gene on the maternal allele. This results in expression of the Gs-alpha protein only from the paternal allele.
Identifier: DOID:0080053
Synonyms: Albright's hereditary osteodystrophy; Albright hereditary osteodystrophy; Albright hereditary osteodystrophy with multiple hormone resistance; PHP1A; PHP IA; pseudohypoparathyroidism 1A
Parent terms: is a pseudohypoparathyroidism
